# synaptic vesicle targeting (GO:0016080)

Organism: Mus musculus
Source: miEAA, GO Annotations indirect mature

microRNAs (11):
mmu-miR-466l-3p, mmu-miR-466d-5p, mmu-miR-466i-5p, mmu-miR-30e-5p, mmu-miR-466k, mmu-miR-340-5p, mmu-miR-9-5p, mmu-miR-758-3p, mmu-miR-335-3p, mmu-miR-24-3p, mmu-miR-466l-5p
